protein localization to ciliary transition zone
Danio rerio, Gene Ontology annotations

A process in which a protein is transported to, or maintained in, a location within a ciliary transition zone.

Identifier: GO:1904491
Synonyms: protein localisation in ciliary transition zone; protein localisation to ciliary transition zone; protein localization in ciliary transition zone
Parent terms: is a protein localization to cilium
Aspect: biological process
Evidence codes: IBA biological aspect of ancestor

Genes annotated directly (1):
- tmem107 (transmembrane protein 107): involved in, IBA
